# NCIH1648

Organism: Homo sapiens
Source: Harmonizome dataset CCLE Cell Line Gene CNV Profiles
Set type: cell line
Association: gene-cell line associations by copy number variation of gene across cell lines
Measurement: copy number variation by microarray

disease: adenocarcinoma (lung primary) (Cell Line Ontology, CLO_0008006)

High copy number (1226):
H2BW2 PLG THEMIS MROH8 SRRM1 PLAG1 MAP3K4 AGPAT4-IT1 TLDC2 SAMHD1 AGPAT4 C6orf58 MCHR2 SRC ZKSCAN2 H2BW1 ARHGAP18 LOC100287792 NNAT BLCAP LINC00489 PTPRK TP63 CHP2 ERN2
PLK1 DCTN5 UBFD1 COG7 NDUFAB1 PALB2 EARS2 GGA2 LAMA2 RBBP6 SCNN1B ESR1 DSN1 MTCL2 MANBAL GHRH RPN2 LCMT1 LOC554206 AQP8 LCMT1-AS2 MIR484 MARF1 CEP20 NDE1
CTDSPL RAB5IF SLA2 TGIF2-RAB5IF TGIF2 MYL9 VSTM2L BPI TTI1 RPRD1B TGM2 LBP KIAA1755 NDRG3 RBL1 SCNN1G CTNNBL1 SNORA71C SNORA71B SNORA71A SNORA71E SNORA60 SNHG17 SNHG11 SNORA71D
ARHGAP17 CACNG3 TSTD3P COQ3 PNISR FAXC USP45 AAR2 PRDM13 EPB41L1 NORAD TNRC6A SLC5A11 RALGAPB SNTA1 C20orf144 NECAB3 E2F1 ACTL10 CBFA2T2 MIR2113 MMS22L KLHL32 CTTNBP2 CCNC
SCAND1 CNBD2 POU3F2 FBXL4 CDK5RAP1 ZNF341 AMD1 METTL24 SDHB PADI2 PADI1 DDO PRKCB DLGAP4 RNF223 C1orf159 SLC22A16 CDK19 ST7-OT3 ST7-AS2 WNT2 ASZ1 CD164 CCDC162P GPR6
MARCKS MROCKI CDC40 WASF1 SNX3 SCML4 ARMC2 SESN1 CEP57L1 BMERB1 LINC00222 EIF2S2 MIR4755 RALY CHMP4B GTF3C6 RPF2 GSTM2P1 ANKRD7 LSM8 KIF27 HS3ST4 ROMO1 LINC01342 MIR429
MIR200A MIR200B PXMP4 CFTR ST7-AS1 ST7-OT4 ST7 RFPL4B ZBTB24 SMPD2 MICAL1 PPIL6 HDAC2 HS3ST5 TNFRSF18 TTLL10 B3GALT6 SDF4 TNFRSF4 MATN4 RBPJL SDC4 ATP13A2 MFAP2 FOXO3
MTRES1 NR2E1 AFG1L RBM39 SLC16A10 SPAG4 CPNE1 RBM12 SLC60A2 SOBP NFS1 CAPZA2 REV3L EIF6 SACK1C MMP24 HMGB3P1 TP53INP2 CRYBG1 NCOA6 ACSS2 MYH7B MIR499A MIR499B GSS
FIG4 PHF20 PROCR EDEM2 PDSS2 MAP1LC3A MIR644A DYNLRB1 FER1L4 ERGIC3 C1QTNF12 SLPI SEC63 OSTM1 MYH11 ASF1A MIR548B MCM9 UBE2J2 RWDD1 KPNA5 FAM162B ZUP1 TSPYL1 RSPH4A
CALHM6 CALHM5 CALHM4 TRAPPC3L DSE TSPYL4 FAM184A FAM229B CCN6 TUBE1 LOC285762 LAMA4 ATG5 PRDM1 TRAF3IP2-AS1 TRAF3IP2 VGLL2 RFX6 GPRC6A NUS1 GDF5 UQCC1 CEP250 COL10A1 TPI1P3
MAN1A1 QRSL1 RTN4IP1 PIGU AK9 GGT7 BEND3 WFDC5 KCNS1 STK4 PLS1 WFDC12 PI3 SEMG2 SEMG1 LOC100422737 FRK MET NT5DC1 ROS1 FYN TRPC4AP LINC02880 C20orf173 KIAA0408
MTCL3 ASIP ITCH ATR BRD7P3 GJA1 LOC100287632 GOPC DCBLD1 SLC35F1 RNF217-AS1 HDDC2 CENPW HSF2 RSPO3 SOD2 RNF146 ECHDC1 WTAP SERINC1 ADAM28 AHCY EYA2 CEP85L THAP1
RNF217 MRPL18 TCP1 SNORA29 SNORA20 TPD52L1 TAGAP RSPH3 ACAT2 LOC100129518 CHRNA6 HEY2 LOC643623 TBC1D32 MIR4469 RNF170 CLVS2 FABP7 SMPDL3A PLN UQCRFS1 TRMT11 LINC02901 IK CD14
DND1 MIR3655 WDR55 NDUFA2 TMCO6 HARS1 HARS2 ZMAT2 VTRNA1-3 VTRNA1-2 VTRNA1-1 SLC22A2 LPAL2 SLC22A3 MAS1 AIRN IGF2R LOC729603 SLC22A1 KIF4B PNLDC1 FNDC1 SLC36A1 SLC36A2 FAT2
ZNF300 CXXC5 SLC36A3 HAND1 SAP30L MIR3141 HOOK3 PKIB IGIP APBB3 SLC35A4 MRPL22 LOC283194 LARP1 CNOT8 GPX3 ZNF300P1 CCDC69 GM2A GEMIN5 EIF4EBP3 SRA1 FAM114A2 MFAP3 SAP30L-AS1
ANXA6 SPARC NMUR2 PURA SMIM19 POTEA ZBTB20 HINT3 CHRNB3 G3BP1 MIR3134 SPINK1 FAXDC2 ANKHD1-EIF4EBP3 ANKHD1 GLRA1 TNIP1 PABPC5 FNTA HGSNAT POMK PSD2 PCDHB3 PCDHB2 PCDHB1
MIR198 SPINK9 FSTL1 MIR663B ANKRD30BL ATOX1 SLC4A9 VSTM2B PCDHB13 PCDHB12 PCDHB11 CROCC VDAC3 IGSF11-AS1 LRRC58 RBM22 SYNPO DCTN4 NR1I2 GSK3B PCDHB18P PCDHB19P PCDHB14 PCDHB15 C5orf46
SCGB3A2 GPR156 UPK1B B4GALT4 GALNT10 TCIM PLAT CYSTM1 PFDN1 PCDHB7 DKK4 GRIA1 PCDHB4 NDST1 PCDHB16 PCDHB5 PCDHB8 CD74 SPINK14 SPINK6 SPINK7 PCDHAC2 PCDHAC1 PCDHA12 PCDHA13
PYDC2 HBEGF GMNC SPANXA2-OT1 SLC20A2 YIPF5 POLB NRG2 CD86 TEX55 SPINK13 MIR4796 UTS2B CFAP91 COX17 POPDC2 TAF7 SLC25A2 PLA1A ARHGAP31 JAKMIP2 ADPRH CD80 TMEM39A TIMMDC1
POGLUT1 PCDHGB8P PCDHGC3 PCDHGC4 PCDHGC5 PCDHGA8 PCDHGA2 PCDHGA3 PCDHGA1 PCDHGA6 PCDHGA7 PCDHGA4 PCDHGA5 PCDHGB2 PCDHGB1 PCDHGB7 PCDHGB6 PCDHGB5 PCDHGB4 PCDHGA11 PCDHGA12 PCDHGB3 PCDHGA10 PCDHGA9 TCOF1
STK32A OSTN AP3M2 PCDHB17P PCDHB6 RPS14 PCDHB9 PCDHB10 CCDC50 NDUFB4 CASR LOC284395 RABL3 HGD NUP210P1 GTF2E1 DPYSL3 LOC729080 PCDH12 JAKMIP2-AS1 POLQ FBXO38 HCLS1 C3orf22 TXNRD3
ILDR1 CHST13 DTX3L UROC1 ZXDC CFAP100 MIX23 WDR5B FAM162A CSTA LOC100505658 MIR4797 DLG1-AS1 GNPDA1 RNF14 FCHSD1 HDAC3 RELL2 ARAP3 MYOZ3 DIAPH1 PARP14 PARP15 IRGM MUC4
KLF15 CDX1 SLC6A7 ARSI CAMK2A HMHB1 TMEM207 CLDN16 ARHGAP26-AS1 PPP2R2B-IT1 IKBKB SPINK5 SLC49A4 DELE1 CLDN1 MELTF-AS1 LOC100129550 SENP5 IL17B ALDH1L1-AS1 ALDH1L1 SLC41A3 CEP19 PIGX PAK2
TRA2B GRPEL2 PCYOX1L DGKG PCDH1 SNAR-I SLC15A2 IGF2BP2-AS1 EAF2 HTR4 ARGFX STXBP5L PARP9 KPNA1 ALDH1L1-AS2 BDH1 PCYT1A LINC00885 DHRS4L2 TM4SF19 DYNLT2B TM4SF19-DYNLT2B SLC51A ZDHHC19 DRD3
ZNF80 QTRT2 HSPBAP1 SEC22A ADRB2 IDO1 PPP1R2B PDIA5 ARHGAP26 FYTTD1 ADIPOQ-AS1 XXYLT1 PDGFRB CSF1R HMGXB3 TIGD6 SLC26A2 LOC253573 SGCD RNF168 UBXN7 SMCO1 WDR53 AP1G2 JPH4
LSG1 MELTF FAM43A DHRS4-AS1 MIR5197 MIR1911 MIR1298 NR3C1 ARHGEF37 CHCHD6 DHRS2 SPRY4 SEMA5B NRROS HACD2 NMRAL2P NDFIP1 ETV5 AFAP1L1 MYLK-AS1 NCBP2AS2 ADCY5 NCBP2 PIGZ NKRF
IGF2BP2 SEPTIN6 IQCB1 GOLGB1 MAP3K13 PLXNA1 FBXO40 ABTB1 PODXL2 MCM2 TPRA1 SMIM3 IL1RAP LRCH3 PPARGC1B NRL CPNE6 CARMIL3 MIR568 FITM1 DCAF11 EMC9 PSME2 PSME1 PCK2
TIGIT LOC100130964 SH3TC2 DHRS4L1 DNAJB11 PTPRT AHSG FETUB ZDHHC23 CCDC191 GOLGA8S KAT6A ADAM2 TIMD4 POU4F3 P3H2 GPR151 IDO2 CARMN MIR922 MIR143 MIR145 ADIPOQ ADAM18 TM2D2
HTRA4 CSNK1A1 RTP1 SNORD2 KNG1 GRXCR2 HAVCR1 HAVCR2 SEC61A1 RTP4 ABLIM3 LOC90246 ATP13A3 ATP13A3-DT GP5 CPN2 LRRC15 LINC00887 ZFHX2 THTPA HES1 LOC100507391 SNORA35 MIR1912 MIR764
MIR1264 SENP2 FNDC10 MIB2 LSM11 THG1L SOX30 SFRP1 NIPAL4 ATAD3A TMEM240 MYLK MIR548F3 ZBTB20-AS1 RNF31 RPL39L CHMP4A REC8 TM9SF1 IPO4 TSSK4 MDP1 IRF9 STEEP1 UBE2A
NEDD8 NEDD8-MDP1 GMPR2 TINF2 MIR766 TMEM41A MASP1 LIPH EHHADH-AS1 EHHADH TGM1 ST6GAL1 CEBPE CCDC14 C14orf119 GABRD ROPN1 MGC2889 PLAAT1 ATP13A5 PPP2R2B MGLL PCDHA11 PLAC8L1 DNAJB8-AS1
DNAJB8 GATA2 RPL35A TMEM52 CALML6 SST RTP2 PRELID2 CFAP74 DHRS4 GRAMD1C TCERG1 RUBCN SNORA81 SNORA4 SNORA63 MIR1248 CRYGS UMPS TBCCD1 PLEKHA2 CMA1 SH3RF2 AURKAIP1 MIR5002
RUVBL1 MIR208B GARIN3 MED7 ITK CYFIP2 FNDC9 SSU72 SLC35E2B MXRA8 DVL3 ABCF3 AP2M1 MMP23B KCTD16 EIF2B5 RPN1 LINC01565 HTR3E NADK MIR448 LOC148413 MRPL20 CCNL2 ABCC5-AS1
HTR3D VWA1 ANKRD65 TMEM278 ATAD3C ATAD3B ABCC5 PARL MAP6D1 OR10G3 LOC647323 DPPA2P3 SALL2 ZCCHC12 SOWAHD RPL39 SNORA69 UPF3B NDUFA1 RNF113A OR10G2 MUC13 MIR4307 C5orf52 MIR944
CBLN3 KHNYN SDR39U1 NYNRIN RIPK3 NFATC4 CLINT1 ADCY4 RABGGTA LTB4R NOP9 CIDEB LTB4R2 DHRS1 ADAM19 ADAM32 SNORD96B MIR3978 NXT2 EEFSEC MIR567 C3orf52 CDH24 SLC7A8 REM2
GCSAM ACIN1 MIR4707 RBM23 C14orf93 HAUS4 PRMT5 AJUBA PSMB5 PSMB11 DAD1 ADAM9 BCL6 LOC100131635 KBTBD12 LARS1 RAB7A TMEM44-AS1 TMEM44 ALG1L1P FAM86JP CTSG GZMH GZMB ABHD4
PDE6A LMLN PRKCZ ALG3 VWA5B2 MIR1224 CAMK2N2 ECE2 MIR5704 TNK2 RBM27 NGDN EPHB3 SLC7A7 LRP10 MAGEF1 OXA1L ACAP2 VPS8 METTL3 SLC9C1 RFC4 EIF4A2 RPGRIP1 RAB2B
TOX4 SNORD8 SUPT16H SNORD9 MIR208A CHD8 CPTP TAS1R3 DVL1 SNORD66 KLHL24 INTS11 PUSL1 CHRD THPO CLCN2 FAM131A POLR2H MMP14 ACAP3 MRPL52 LAMP3 TRPC5OS TRPC5 PIK3R4
COL6A6 ATP1B4 CUL4B TMEM255A ZBTB33 RHOXF1 NKAPP1 B3GNT5 HTR3C C3orf70 DOCK11 LONRF3 MIR585 NOVA1 LINC01366 C5orf58 MIR378E FOXI1 OR4E2 KLHL6 GABRA6 MIR3912 DRC9 GABRB2 LCP2
NPM1 TMEM164 KCNE5 GUCY2F BTLA GABRP CD200 LOC653712 MIR548I1 CFAP92 ACAD9 ITGB5 GP9 EFCC1 RAB43 CNBP ASTE1 ADRA1B CCNJL FABP6 TTC1 NUDT16 LOC339874 NUDT16L2P PWWP2A
NEK11 BCL2L2 PPP1R3E PABPN1 BCL2L2-PABPN1 ACKR4 OPA1-AS1 SLC22A17 MIS18BP1 IL25 CMTM5 EFS MYH6 LOC285629 UBA5 NPHP3 NPHP3-AS1 ACAD11 NPHP3-ACAD11 MYH7 PSMD2 EIF4G1 SCNN1D CAPN6 DCX
MIR4329 AMOT EFCAB12 RHO H1-8 ALG13 MBD4 MMP23A LPP-AS2 FLJ42393 CT47A7 CT47A4 CT47A3 CT47A2 CT47A1 CT47A9 CT47A8 GLUD2 CT47B1 CT47A6 CT47A5 CT47A12 CT47A11 CT47A10 IFT122
MCTS1 C1GALT1C1 KALRN ANKRD18DP TRH C1QTNF2 TMCC1-DT IL13RA1 EFCAB9 WDR44 MIR1277 SPDL1 KCNMB1 SNORD127 UBTD2 FKBP3 TLX3 NUDCD2 CCNG1 LOC285627 SH3PXD2B YEATS2 FANCM STXBP6 FGF18
ACSL4 KLHL28 PRPF39 IL12B UBLCP1 DORIP1 LINC00641 ZBED8 SLU7 MIR3142 PTTG1 MIR146A H1-10-AS1 HMCES COPG1 H1-10 RPL10L ISY1 DNAJC13 ISY1-RAB43 FAM86HP OPA1 ATP2C1 MRPL3 SNORA58
ACP3 GABRG2 HOMEZ TOPBP1 CDV3 BFSP2 MIR5092 HEG1 SLC12A8 TACC1 OSBPL11 PSMD10 SNORA7B COL6A5 RPL32P3 OR4K13 LAMP2 NKAIN2 SNHG33 MCF2L2 TPRG1-AS2 PLXND1 PGRMC1 MIR218-2 ADAM5
RPL26L1 LOC100268168 NKAP ERGIC1 HMMR LOC285626 SNORA74B MAT2B OR5AU1 RNF145 ATP6V0E1 CREBRF BNIP1 HNRNPC TOGARAM1 STC2 TPRG1 NKX2-5 IGSF11 ATP10B MID2 RANBP17 LOC285593 ROPN1B FSCB
HRG ZNF148 TMEM253 ZNF219 GABRA1 SNX4 RARS1 FBLL1 MIR103A1 MIR103B1 PANK3 WWC1 ATG4A COL4A6 VSIG1 TF GNB1 LHFPL1 SLC25A5-AS1 SLC25A5 OSER1-DT JPH2 OSER1 EMB TMCC1
KIAA1210 DUSP1 CT83 TEX13A OR6S1 SLC6A14 NEURL1B KLHL13 CRIPTO3 CHRDL1 FGF12 TSC22D3 R3HDML RNASE1 SERTM2 BOD1 L3MBTL1 SGK2 ZMAT4 FGF7P6 MLLT10P1 IFT52 GTSF1L ZNF703 MYBL2
RNASE7 RNASE8 ARHGEF40 TPPP2 NDRG2 RNASE13 SRPRB OR4K17 PAK3 PLS3 SRSF6 OR4K14 ATP13A4 GDAP1L1 LPP LINC01260 AKAP14 KCNIP1 SLC39A2 METTL17 ANG AGTR2 OR4L1 RTL9 FITM2
RNASE2

Low copy number (498):
TOPAZ1, HNRNPCL1, LOC400654, FAM133A, NAP1L3, FAM225B, LOC649330, SMAD2, BMPR2, EDN2, RIMKLA, PPIH, ZMYND12, PPCS, TAFA5, CLDN19, P3H1, YBX1, ZNF691, LOC100129924, C1orf50, ERMAP, SVBP, GUCA2B, CFAP144,
EBNA1BP2, TMEM125, CFAP57, C1orf210, CCDC30, MIR3659, LINC01343, PRAMEF2, ZMPSTE24, MIR30E, CTPS1, SLFNL1-AS1, SLFNL1, ZFP69B, NFYC-AS1, CITED4, COL9A2, ZNF684, SCMH1, EXO5, MIR30C1, NFYC, RRAGC, MYCBP, NDUFS5,
GJA9-MYCBP, GJA9, RHBDL2, SNORA55, BMP8A, PPIEL, HEYL, PPIE, PABPC4, NT5C1A, MYCL, MBL2, TRIT1, DKK1, A1CF, ASAH2B, OGDHL, C10orf53, MACF1, PARGP1, CDKN2A-AS1, PARG, SNORA44, SNORA16A, SNORD99,
SNORA61, SNHG12, RAB42, RNU11, TRNAU1AP, TAF12, YTHDF2, MED18, GMEB1, IFI6, DNAJC8, ATP5IF1, OPRD1, STX12, PPP1R8, SCARNA1, RPA2, XKR8, THEMIS2, FGR, SESN2, EYA3, FAM170B, PHACTR4, MIR4294,
VSTM4, RPL13AP5, LRRC18, MAPK8, CD164L2, SYTL1, LOC644961, TMEM222, RPL21P28, GPR3, AHDC1, PGBD3, DRGX, SLC18A3, C10orf71, DAB2IP, GUCA2A, MIR5100, ZNF33B, BMS1, LINC00839, LDLRAD2, MIR4684, C1QA, EPHA8,
HNRNPR, ZNF436-AS1, ZNF436, TEX46, ZBTB40, HP1BP3, SH2D5, CDA, KIF17, ASAP3, PINK1, WNT4, E2F2, LINC00339, CDC42, ZNF239, ZNF32-AS1, ZNF32, ZNF32-AS2, ZNF32-AS3, ZNF485, FXYD4, ZNF487, CSGALNACT2, LOC100130539,
CXCL12, MIR4253, ZFAND4, SLC9A1, WDTC1, AQP11, ANKRD30BP3, MIR3156-1, RSU1P2, SMAP2, RIMS3, KCNQ4, DEPP1, ZNF22, ZNF22-AS1, ZFP69, TMEM72, OR13A1, EPB41, PRKG1-AS1, LINC00619, HNRNPA3P1, LINC00841, MSMB, AGAP7P,
NCOA4, TMEM273, FAM76A, FAM170B-AS1, FAM74A1, HPCAL4, MAP3K6, FCN3, WASF2, MEIS2, CDKN2A, ERCC6, LOC284294, FOXJ3, VSIG4, SLC2A1-DT, ZNF37BP, C1QC, HTR1D, DDOST, EIF4G3, MIR3115, KDM1A, ALPL, CELA3B,
TENT5B, TRNP1, MTRNR2L5, RASSF4, BMP8B, OXCT2, FREM1, C22orf39, MRPL40, NBPF3, PTAFR, SMPDL3B, WDFY4, RCC1, SNHG3, PEX26, TUBA8, ZNF717, NPFFR2, GDF10, UBAP2, SLC2A1, HNRNPF, RAP1GAP, LOC100506801,
TCEA3, USP48, KDF1, CNBD1, AKIRIN1, DPYS, MIR648, FLJ41941, CECR2, ATP6V1E1, PDIK1L, FAM110D, LOC646471, MTFR1L, SELENON, ZNF593, MIR3917, PAQR7, AUNIP, STMN1, LDLRAP1, SLC30A2, TRIM63, CNKSR1, CATSPER4,
SH3BGRL3, EXTL1, CEP85, PAFAH2, GDF2, ARHGAP6, GRHPR, BCOR, SFN, NUDC, SYF2, RSRP1, ESS2, TSSK2, TAFA4, CSRP1, LINC00457, MIR548D2, MIR548AA2, SLC2A7, ENO1-AS1, CA6, ENO1, MIR3198-1, GPR157,
MIR34A, SLC2A5, MICAL3, PTPRF, HDHD5-AS1, TMEM121B, CECR3, CD52, UBXN11, HMGN2, MIR1976, RPS6KA1, CRYBG2, MAN1C1, MACO1, ALOX5, DGCR11, CAMTA1, NR0B2, ZDHHC18, PIGV, GPATCH3, GPN2, SYT15, GPRIN2,
EPHB2, MCF2L, GSC2, CSTF2T, KIR2DL3, BID, EXOSC3, TRMT10B, CDKN2B, MIR605, IL17RA, ADA2, HDHD5, DHDDS, ZNF683, LIN28A, LINC00898, THAP3, PHF13, DNAJC11, CECR7, PTPRD, DGCR5, ZNF488, TMEM72-AS1,
ZBTB5, TOMM5, MIR548AC, LUZP1, LOC284933, C1QB, VAMP3, LINC00842, MIR4535, LINC00840, SLC45A1, CDKN2B-AS1, BCL2L13, TAS1R1, MIR3201, DGCR2, FBXO10, CTSLP2, ARID1A, CDC73, UTS2, SHLD2P3, USP18, TMEM50A, FRMPD2,
IGFBPL1, ALDH1B1, TMEM74B, TTLL2, GAB4, HNRNPA1P33, RBP3, POLR1E, PNPLA4, SPSB1, CPSF4L, PARK7, TNFRSF9, PER3, HSPG2, HIVEP3, SLC7A5P2, BTBD9, ZCCHC7, TMEM201, NOL9, PLEKHG5, TNFRSF25, ESPN, HES2,
MIR4252, GPR153, HES3, DCAF10, ERRFI1, TIMM23, ICMT, SLC25A51, PSG9, KIR3DL3, H6PD, MCF2L-AS1, ZBTB48, FRMPD1, CT45A1, RASGEF1A, UNC93A, SLC25A1, AGAP6, HIRA, TFDP1, LOC441666, PARD3B, KLHL21, LCE1D,
ACOT7, NPY4R, SGMS1, RET, SWINGN, LINC00552, GAS6-DT, CDC16, UPF3A, DGCR6, GRK1, ATP4B, GAS6-AS1, RERE, GAS6, RHCE, PSD3, KANK1, CLTCL1, FAM3C, MTRNR2L1, SPATA31C1, FAM27E5, TMEM255B, KIR2DL1,
CHAMP1, FLJ36000, CT45A2, CT45A3, USP32P1, F10, F7, FAM95C, LINC00343, PRAMEF16, RASA3, LOC391003, PRAMEF19, PRAMEF20, PROZ, LAMP1, CUL4A, ADPRHL1, XYLT1, MGAT5, FAM201A, PCID2, OTOAP1, GRTP1, DCUN1D2,
PSG4, ECE1, IMPACT, HRH4, OSBPL1A, ANKRD18A, TBC1D22A, CACNA1D, SHB, LOC284344, WWC3, PTCHD1-AS, SS18, PSMA8, ATP11A, PCDH15, SLC9D1, PCAT18, LOC729950, CNTNAP3B, MITF, B4GALT6, TAF4B, SLC25A52, MIR302F,
TTR, DSC2, DSC1, CHAT, TRAPPC8, SLC25A18, RNF125, RNF138, DSC3, LOC100652770, SPATA31A1, RRAGA, MIR3152, MEP1B, LINC01242, DSG1, DSG2, SNAPC3, KCTD1, RPS6, SCARNA8, WBP11P1, PLIN2
